Organism: Homo sapiens
Source: MSigDB 2026.2.Hs, GO biological process

Members (19):
- TRA2B (transformer 2 beta homolog)
- THRAP3 (thyroid hormone receptor associated protein 3)
- SNW1 (SNW domain containing 1)
- PRMT5 (protein arginine methyltransferase 5)
- CELF4 (CUGBP Elav-like family member 4)
- DAZAP1 (DAZ associated protein 1)
- RBMX (RNA binding motif protein X-linked)
- RPS6KB1 (ribosomal protein S6 kinase B1)
- DHX36 (DEAH-box helicase 36)
- NUP98 (nucleoporin 98 and 96 precursor)
- NCBP2 (nuclear cap binding protein subunit 2)
- CCNB1 (cyclin B1)
- CDC73 (cell division cycle 73)
- WDR77 (WD repeat domain 77)
- CELF3 (CUGBP Elav-like family member 3)
- STH (saitohin)
- NCBP1 (nuclear cap binding protein subunit 1)
- PRDX6 (peroxiredoxin 6)
- CLNS1A (chloride nucleotide-sensitive channel 1A)

Set: GOBP_POSITIVE_REGULATION_OF_MRNA_PROCESSING
positive regulation of mRNA processing
Exact source: GO:0050685
